Organism: Homo sapiens
Source: Orphanet rare diseases and associated genes

Associated genes (1):
- SLC38A8 (solute carrier family 38 member 8): disease-causing germline mutation(s) (loss of function), PMID:24290379

Disease: Foveal hypoplasia-optic nerve decussation defect-anterior segment dysgenesis syndrome
A rare, genetic, eye disease characterized by foveal hypoplasia, optic nerve misrouting with an increased number of axons decussating at the optic chiasm and innervating the contralateral cortex, and posterior embryotoxon or Axenfeld anomaly (indicating anterior segment dysgenesis), in the absence of albinism. Patients present congenital nystagmus, decreased visual acuity, refractive errors and, ocassionally, strabismus. Microphthalmia and retinochoroidal coloboma may also be associated.
Identifier: ORPHA:397618
Parent terms: is a Rare genetic ophthalmic disorder with cranial nerve involvement; is a Rare ophthalmic disorder with cranial nerve involvement
